Organism: Homo sapiens
Source: Harmonizome
curated annotations of genes with cellular components

extrinsic component of synaptic vesicle membrane: DOC2A, RPH3A
potassium:proton exchanging ATPase complex: ATP12A, ATP4A, ATP4B
hippocampal mossy fiber to CA3 synapse: PDYN, SLC39A3
mucin granule: SLC17A9, VAMP8
  A secretory granule that contains mucin. (Gene Ontology, GO_0098594)
axon cytoplasm: ZC3H14
tRNA-guanine transglycosylase complex: QTRT1, QTRT2
rDNA heterochromatin: BAZ2A, NOP53, RRP8, SIRT1, SUV39H1
  A region of heterochromatin located at the rDNA repeats in a chromosome. (Gene Ontology, GO_0033553)
tricellular tight junction: ILDR1, LSR, MARVELD2, SIPA1L3
G protein-coupled receptor homodimeric complex: GRM1
caspase complex: CASP9
TEAD-YAP complex: TEAD1, TEAD2, YAP1
MHC class I protein complex: B2M, HFE, HLA-A, HLA-B, HLA-C, HLA-E
  A transmembrane protein complex composed of a MHC class I alpha chain and an invariant beta2-microglobin chain, and with or without a bound peptide antigen. Class I here refers to classical class I molecules. (Gene Ontology, GO_0042612)
Mad-Max complex: MAX, MXD1
  A transcriptional repressor complex that consists of a heterodimer of the bHLH-ZIP proteins Mad and Max. (Gene Ontology, GO_0070443)
dendritic microtubule: BAG2, METAP1, ZNF804A
  Any microtubule in a dendrite, a neuron projection. (Gene Ontology, GO_1901588)
sex chromosome: HNRNPU, MACROH2A1, PCGF3, PCGF5, SMC5, SMC6
  A chromosome involved in sex determination. (Gene Ontology, GO_0000803)
U11/U12 snRNP: SF3B1
  A ribonucleoprotein complex formed by the association of the U11 and U12 small nuclear ribonucleoproteins. (Gene Ontology, GO_0034693)
CST complex: CTC1, STN1, TEN1
parallel fiber to Purkinje cell synapse: ATP2B3
inner acrosomal membrane: EQTN, IZUMO3, SPACA4, TMEM190
  The acrosomal membrane region that underlies the acrosomal vesicle and is located toward the sperm nucleus. This region is responsible for molecular interactions allowing the sperm to penetrate the zona pellucida and fuses with the egg plasma membrane. (Gene Ontology, GO_0002079)
interleukin-12 receptor complex: IL12RB1, JAK2, TYK2
  A protein complex that binds interleukin-12; comprises a beta1 and a beta2 subunit. (Gene Ontology, GO_0042022)
cytolytic granule membrane: ARL8B, LAMP1, NKG7
non-motile cilium membrane: CNGA2, CNGA4, CNGB1
female germ cell nucleus: STPG4
  The nucleus of the female germ cell, a reproductive cell in females. (Gene Ontology, GO_0001674)
eRF1 methyltransferase complex: HEMK2
glycine cleavage complex: GCSH, GLDC
  A protein complex that catalyzes the reversible oxidation of glycine. In E. coli, it has four components: dihydrolipoamide dehydrogenase, glycine dehydrogenase (decarboxylating), lipoyl-GcvH-protein and aminomethyltransferase, also known as L, P, H, and T. (Gene Ontology, GO_0005960)
cyclin E1-CDK2 complex: CCNE1, CCNE2, CDK2
  A protein complex consisting of cyclin E1 and cyclin-dependent kinase 2 (CDK2). Cyclins are characterized by periodicity in protein abundance throughout the cell cycle. Cyclin-dependent kinases represent a family of serine/threonine protein kinases that become active upon binding to a cyclin regulatory partner. (Gene Ontology, GO_0097134)
Parkin-FBXW7-Cul1 ubiquitin ligase complex: CUL1, FBXW7, PRKN
  A ubiquitin ligase complex containing Parkin (PARK2), the F-box protein FBXW7 (also called SEL-10) and a cullin from the Cul1 subfamily; substrate specificity is conferred by the F-box protein. (Gene Ontology, GO_1990452)
filtration diaphragm: IQGAP1, MAGI2, NPHS1, NPHS2, PODXL
  A specialized cell-cell junction found between the cells of the excretory system, which provides a barrier for filtration of blood or hemolymph. (Gene Ontology, GO_0036056)
cyclin E2-CDK2 complex: CCNE2, CDK2
  A protein complex consisting of cyclin E2 and cyclin-dependent kinase 2 (CDK2). Cyclins are characterized by periodicity in protein abundance throughout the cell cycle. Cyclin-dependent kinases represent a family of serine/threonine protein kinases that become active upon binding to a cyclin regulatory partner. (Gene Ontology, GO_0097135)
sweet taste receptor complex: TAS1R2, TAS1R3

Collection: GO Cellular Component Annotations 2025
